# autosomal dominant cerebral arteriopathy with subcortical infarcts and leukoencephalopathy 1

Organism: Mus musculus
Source: Alliance of Genome Resources disease annotations
Evidence codes: IEA electronic annotation; TAS traceable author statement

A CADASIL characterized by migraine, strokes, and white matter lesions that has material basis in heterozygous mutation in the NOTCH3 gene on chromosome 19p13.

Associated genes (1):
- Notch3 (notch 3): implicated, TAS (Notch3<hpbk>) PMID:25917818; TAS (Notch3<tm1.1Dwr>) PMID:21940951; TAS (Tg(Notch3*R169C)88Bbb) PMID:25646445 | implicated via orthology, IEA based on NOTCH3 (Hsa), Notch3 (Rno)

Shown not to apply (1):
- Notch3 : not implicated, TAS (Notch3<tm1Ul>) PMID:15645445; TAS (Notch3<tm1Grid>) PMID:26563570

Identifier: DOID:0111035
Synonyms: autosomal dominant cerebral arteriopathy with subcortical infarcts and leukoencephalopathy type 1; CADASIL 1; CADASIL1; cerebral arteriopathy with subcortical infarcts and leukoencephalopathy 1; hereditary dementia, multi-infarct type
Parent terms: is a autosomal dominant disease; is a CADASIL
